# DERAZANTINIB

Organism: Homo sapiens
Source: DGIdb

Targets (5):
- FGFR4 (fibroblast growth factor receptor 4): inhibitor; ChEMBL
- FGFR2 (fibroblast growth factor receptor 2): inhibitor; CIViC, ChEMBL, GuideToPharmacology, JAX-CKB, TdgClinicalTrial
- FGFR1 (fibroblast growth factor receptor 1): inhibitor; ChEMBL, GuideToPharmacology, JAX-CKB, TTD, TdgClinicalTrial
- FGFR3 (fibroblast growth factor receptor 3): inhibitor; ChEMBL, GuideToPharmacology, JAX-CKB, TdgClinicalTrial
- KIT (KIT proto-oncogene, receptor tyrosine kinase): JAX-CKB
